# hsa-miR-369-3p

Organism: Homo sapiens
Source: Harmonizome dataset TargetScan Predicted Conserved microRNA Targets
Set type: microRNA
Association: target gene-microRNA associations predicted using conserved miRNA seed sequences
Measurement: association by computational motif search

Genes (619):
CEBPB, KTN1, WDR20, STXBP5, BIRC3, SEMA5A, NPY1R, RASSF8, CEBPA, CCNE2, PNRC1, SEMA3D, MYLK4, PRKAB2, SETD1B, UGCG, ATF2, PRKG2, FNIP1, C11orf58, GOPC, CNOT8, LRP1B, ARHGAP6, RNF38,
PHACTR3, VEGFC, MGAT3, TLE4, HEG1, HSPH1, LARP1, RNF44, USP30, DSG3, MCFD2, TAFA2, NUAK1, TMEFF2, PDLIM5, ELMOD1, KIF20A, DMD, FZD5, GRAMD1A, RGS13, HERC2, RANBP9, WRN, SNTB2,
YTHDF1, COL4A1, HES1, PAXIP1, KLHL3, ANKRD40, ARHGAP20, RGS7BP, MED13, RBFOX3, PPFIA1, TECPR2, ATMIN, CEP350, PLXNA2, AFF4, FEZF1, DESI1, COQ10B, IREB2, RFX4, LTBP1, TXNDC5, TCAIM, SEZ6,
RECK, ZNF81, XKR8, INHBB, FYN, PTPN14, UFSP2, ZNF423, JMJD1C, SOX4, SECISBP2L, PTCH1, EP300, DNAJB5, SETD2, ST8SIA2, EIF4G3, ARL2BP, ADCYAP1, TRAPPC8, HOMER1, RAB5B, RAB10, SEMA3A, CA2,
AFG3L2, CCDC93, EPB41, SLC6A1, PI4KB, GIT2, CD2AP, NIPBL, NEUROD1, AK4, RELCH, ARHGEF26, SPTSSB, CBX4, GOLM2, DENND4A, RAI1, AP1S3, NEK7, ZNF395, CHD7, FREM1, SNX1, TNRC6B, ADAM10,
HAO1, ZNF281, ECE1, DYRK1A, PPP1R9A, CDK19, CUX1, MMD, GLG1, GFRA2, NOG, PELI1, CASK, PPARGC1B, RYBP, ZNF521, COG3, OPA1, INO80D, HOXB3, HSPE1-MOB4, UBAP2L, GRIA1, TIMP2, HCFC1,
ABCE1, MOB4, GALK2, RNF13, RBM27, NF1, PCDH19, TRANK1, PAX6, PIANP, PIKFYVE, PARP8, CNBP, POP1, LIMK1, EPS8L2, ZDHHC17, NTNG1, YOD1, SOX2, YAF2, ADAMTS3, SNX16, NBR1, RAPH1,
SMARCA1, CLIC4, LCOR, BMPR2, MGAT4A, PTPN12, OCIAD1, ANXA4, AFF1, SCAF4, BICD2, ADNP, EGR2, UBE2E2, MAP4K4, TCF4, UBAP1, ZSWIM6, SNX29, ADGRA2, ZFAND6, GABRB3, ADGRL2, CAPZA2, ZFPM2,
FOXN2, MTMR12, ZMYND8, WSB1, AFAP1L2, PTPN11, CDK14, MEIS1, MBTD1, CSRNP3, MBTPS2, LRCH2, CHSY1, SRPK2, MBNL1, B3GNT1, CELF2, JADE1, TMEM65, IQSEC1, FOXG1, CRTAP, EGLN1, SLC25A26, KDR,
TMEM87B, PLPPR4, ADAMTS19, PDE4A, TLN1, WBP4, MEX3B, CDH2, ZEB1, CCNG2, PRRC2C, EGR1, MAL2, TLN2, SPAG7, DIXDC1, SHANK3, EFNB2, DORIP1, DCLK1, SASH1, SATB1, MTR, RAPGEF2, BCAS1,
AFF3, KCNJ3, TAF4B, GJC1, TANC1, ACVR2B, OSTM1, MMP14, OXR1, PDE4D, NKD1, PLCG1, MAP3K21, PHACTR2, STYX, RAB3GAP2, ST3GAL3, OCRL, NCOA1, CRTC2, NEFM, ESYT2, HAPLN1, FGFR2, AMFR,
NR2F2, TMEM108, ZER1, GRAMD1B, SLTM, SF1, EDAR, G2E3, MEF2D, EIF2AK4, MSX1, FOXO1, GNB2, SEC63, FAF2, AKT1, PROK2, TULP4, TSPOAP1, LCA5, TACC1, NRG2, CHMP5, UBE2D3, EYA1,
NUMBL, NCOA3, PTPN21, NRN1, MFN1, TAB3, CYP26A1, DZIP1L, METRNL, BHLHE40, DCP2, NCBP3, GABPA, CHST15, JCAD, SYP, VAMP2, NPTX2, PARD6B, NMT1, PTBP1, STON1, SLIT3, SKI, HR,
ZNF566, FOXD3, AP2A1, TET3, NTF3, SMAD6, GTPBP10, CNTN4, WNT5B, ETV5, SP1, ADCY5, UBE2H, RBSN, HECTD1, ATP8B2, ABR, SUN2, FLT1, IKBKB, TEAD3, UBA6, PLPP3, TMEM123, GREM2,
CALM2, TLX3, VAT1L, ANLN, MAP2, RGS14, CEMIP, MSN, EN1, FBXO42, SCN5A, NRDE2, ZDHHC5, RIPOR2, FBXW11, MAP1B, TET2, CD47, MEIOC, NOTCH1, RBFOX2, CHN2, DUSP8, TFDP1, SEZ6L,
LRP1, PRIMA1, SERTAD2, NFKBIZ, RNF214, MRTFB, SLC12A5, PMPCB, TFAP4, PDPK1, ZNF217, CYP26B1, AGPAT3, TRPS1, ACTN1, NEUROG2, TGFA, TLL2, PPP1R12A, ETV6, SPAG9, ZCCHC14, HOXA11, ARHGAP23, DIP2C,
HK1, STK38L, BSDC1, ACTN4, KDM7A, DLG3, MLX, SNRK, NTN1, ABCA1, SRSF7, PHF20, ETNK1, BMP2, PLXNA4, RIC1, CSMD2, MAP2K4, CASR, ACSL6, AHDC1, ACTC1, PCDH10, CBL, KSR2,
IKZF2, GAS7, CNOT2, LDLRAD4, MEX3C, ENSA, CCDC89, CLIP4, OSBPL11, KCMF1, CACNA1C, KLF3, ZBTB46, TUBB, IQSEC2, PHF21B, NOVA1, NPTX1, ABAT, EIF2S2, H3-3B, RC3H1, MAPK1IP1L, PI15, PLXNC1,
AMD1, ARHGEF40, DLGAP1, ASCL1, SPRED1, ZYG11B, RBMS1, BMPER, ARID4A, BACH2, ARID2, TNRC6A, SCN2B, ZEB2, UST, EIF4G2, RORA, RER1, SHISA6, UBE2J1, FGF9, PPP2R2C, SLC24A2, EBF1, GTF2A2,
CPEB4, CSMD1, EPHA8, SPRY2, NEO1, ZFHX4, DACH1, PAPPA, PHRF1, MYT1L, UBE2E3, BNC2, NR3C1, SCN2A, CXADR, STAG3L4, GTPBP1, PPP1R3F, PCGF3, NFYB, MYO10, NR4A2, SCN3B, FOSB, FOXD2,
ARRDC4, MRTFA, CSNK1G1, MON2, JMY, HOOK1, AGFG2, ZFAND5, SH3KBP1, NR5A2, EFNA5, GATAD2B, PHF21A, UVRAG, PDE7B, NKAIN2, DNAJC6, ZC3H7B, PTEN, UBN2, CALD1, AKAP6, SNTB1, SHOX, STRN,
KANSL1L, HIPK2, SEC62, CCL22, PCNX1, TGFBR1, ANTXR2, PRKCA, DICER1, FOXP1, RBM33, CREBRF, RSBN1, OSBP, APBB2, ZNF236, MDFIC, CLCN5, QKI, SOS1, MBNL2, ZCCHC24, ANTXR1, DENND1B, PKIA,
CREB3L2, SRGAP1, SPPL3, ENOSF1, ZDHHC9, PCDHA4, PCDHA10, PCDHA11, PCDHA1, PCDHA3, PCDHA7, PCDHA2, PCDHA12, PCDHAC1, PCDHA13, PCDHAC2, PCDHA6, PCDHA5, PCDHA8, PCDHA9, MEGF10, SRCIN1, MAP3K13, ZBTB43, ZNF516,
RAB11FIP2, AEBP2, CEP85L, KCNN3, ARHGAP5, LSAMP, CREB5, ZNF697, ATXN7, CYBRD1, DSEL, NFIX, BCL11B, HUNK, MEX3A, CDC73, SP3, TENM1, PPARGC1A, MFAP3L, BACE1, ENTPD1, HLF, LARP4B, ADCY1,
TP53INP1, FGF5, CILK1, ZBTB38, GSK3B, BTBD9, ANKRD12, GPC6, TAOK1, KMT2A, ESRRG, WNT5A, NFIA, PRKCE, ONECUT2, IFFO2, PLEKHM3, GSE1, SLC6A17

Link: http://www.targetscan.org/cgi-bin/targetscan/vert_70/targetscan.cgi?mirg=hsa-miR-369-3p
